Organism: Homo sapiens
Source: Harmonizome dataset CCLE Cell Line Gene Mutation Profiles
Set type: cell line
Association: gene-cell line associations by mutation of gene in cell line
Measurement: gene mutation by hybrid capture sequencing

Genes (87):
AAK1, ABCA3, ACACA, ADAM10, ADAM17, ADAM28, ADGRG4, AKAP12, AKAP9, ARHGEF7, BCR, BRAF, CDK11B, CEP43, CLTCL1, CNTN6, COQ8A, CYLD, DACH1, DTX1, EDN1, EGF, EPHA6, ETV1, FLI1,
FMN2, FN1, GRIA3, GUCY2C, HIF1A, HLF, HNF1A, HSP90B1, IL6ST, ILK, ITPR2, KLK7, LATS1, LEMD1, LRP1B, MAML3, MAP2K1, MAP3K1, MAP3K14, MAPK8IP2, MAPKAPK3, MCM3AP, MECOM, MSH2, MYLK,
MYO3A, NCAM1, NCOA3, NF2, NOVA1, NPR1, NR1H2, OR4E2, PDGFRA, PGR, PHKG2, PIK3C2G, PRAME, PRKCA, PRKDC, PSEN1, RIOK1, ROBO1, RPS6KB1, SACS, SLCO4A1, SMARCA4, STAT5A, STK31, STRADA,
TFDP1, TLK1, TMEM123, TNRC6B, TP63, TRIM33, TTN, UBE3B, VEGFC, VRK2, YES1, ZMYND10

Gene set: SKHEP1
Human liver adenocarcinoma cell line; established from the ascites of a 52-year-old Caucasian man in 1971. (BRENDA Tissue and Enzyme Source Ontology, BTO_0003477)
